compound 7 [PMID: 31381331]
Homo sapiens, Probes & Drugs

Targets (6):
- ITGAV (integrin subunit alpha V): biochemical pActivity 9.97; cellular pActivity 8.5
- ITGB1 (integrin subunit beta 1): inhibitor; biochemical pActivity 7.7
- ITGB3 (integrin subunit beta 3): inhibitor; biochemical pActivity 6.8
- ITGB5 (integrin subunit beta 5): inhibitor; biochemical pActivity 7.3
- ITGB6 (integrin subunit beta 6): inhibitor; biochemical pActivity 9.97
- ITGB8 (integrin subunit beta 8): inhibitor; biochemical pActivity 7.6
